Cell type: Adipocytes, Heart
Species: Homo sapiens
Database: singleCellBase
Papers: Transcriptional and Cellular Diversity of the Human Heart
Tissue: Heart

Markers, PMID 32403949 (5):
ACACB, GHR, GPAM, PDE3B, SIK2
